# Microphthalmia mental deficiency

Organism: Homo sapiens
Source: Enrichr library Rare Diseases GeneRIF ARCHS4 Predictions
Set type: genes associated with a disease
Resource: https://www.ncbi.nlm.nih.gov/gene/about-generif

Genes (200):
ADGRL1, UBE4B, PLEKHA8, KIF26A, CKAP5, SDK2, KDM5C, CREBBP, TET3, LRIG1, PODXL, MTCL2, SEPHS1, FGFR2, HNRNPUL1, SRRM2, BCL9, PTMS, HERC2, SMARCA4, TCF20, ITSN1, ZMYM3, TRRAP, PRRC2A,
DPYSL4, EFS, FZD7, PRR12, CHD4, HNRNPU, ZNF532, DYNC1H1, ZNF219, ZC3H7B, ARHGAP21, ADGRL2, SRCAP, MLLT1, GPC4, MARCKSL1, TUBB, FADS2, NSD1, WLS, AP2B1, CDC42BPB, CDH2, GLI3, CNTFR,
GLI2, PRPF8, NONO, PANK3, PLCG1, TCF3, CACHD1, PTPN13, CACNG7, CSNK1E, DBN1, TJP1, B4GALNT4, SMARCC1, UBTD2, LMNB1, EP400, EHMT2, LARP1, GPR107, STRN4, HECTD4, PRKDC, FAM168A, WDFY3,
CELSR3, ZBTB12, STOX2, MYH10, NCOR2, SKI, SMO, EXTL3, PTPRS, FBXL19, KDM1A, TRIM28, ZNF618, LLGL1, HNRNPD, IGF2BP1, WNK1, VCL, HNRNPA0, TSPAN18, QKI, KHDRBS1, PARD3, EEF2, MDK,
MTOR, DPYSL5, ADAMTS7, ZNF609, DYNLL2, SYNGAP1, TEAD2, KIF1B, NUCKS1, CBX1, UBA1, RCC2, ZNF664, AGPAT4, ARID1A, NEO1, MTA1, FBN3, NOTCH2, SALL1, CBX2, PRR36, IGF2BP2, DHX9, KPNB1,
VANGL2, SNRNP200, UBR4, SFPQ, CECR2, LRRN1, CDK5RAP2, AUTS2, SELENON, HCFC1, DOCK1, FGFR1, ABL1, JARID2, DAG1, GTF2I, GTF3C1, MDN1, SMARCD1, LMNB2, MEX3A, TNPO2, ARVCF, MPDZ, SSBP3,
AFF4, CCAR2, ARHGAP35, CRB2, NUFIP2, STRN, ATN1, KDM3B, PSIP1, GTF2IP4, CELSR2, HUWE1, MEGF8, TRIM71, AGAP1, HNRNPA1, TBC1D16, YLPM1, MACF1, LIN28A, ILF3, EP300, SALL2, KHSRP, IGFBP2,
NES, RABGAP1, SETD5, SH3PXD2B, RCOR2, PLXNA1, PRRC2B, SOX21, SEMA6A, SPINDOC, IGF2BP3, NSD2, FAM171A2, DDX17, DPYSL3, CHD7, AFDN, HIP1, DCHS1, DDR1, HNRNPA3, FSCN1, ZNF423, NUP205, NLGN2
